# chaperone-mediated protein complex assembly

Organism: Bos taurus
Source: Gene Ontology annotations
Aspect: biological process
Evidence codes: IBA biological aspect of ancestor; IEA electronic annotation; ISS sequence or structural similarity

The aggregation, arrangement and bonding together of a set of components to form a protein complex, mediated by chaperone molecules that do not form part of the finished complex.

Genes annotated directly (7):
- TMEM35A (transmembrane protein 35A): involved in, ISS; IBA; IEA
- PTGES3 (prostaglandin E synthase 3): involved in, IBA; IEA
- MKKS (MKKS centrosomal shuttling protein): involved in, IBA
- PSMG2 (proteasome assembly chaperone 2): involved in, ISS (has output proteasome core complex)
- RHBDF1 (rhomboid 5 homolog 1): involved in, IEA; ISS
- PSMG1 (proteasome assembly chaperone 1): involved in, ISS (has output proteasome core complex); IBA
- PET100 (PET100 cytochrome c oxidase chaperone): involved in, IBA

Genes annotated directly: involved in, IEA (8):
BBS10, DNLZ, PFDN6, HSPA4, PSMG3, LONP1, BBS12, HOPX

Identifier: GO:0051131
Synonyms: cellular chaperone-mediated protein complex assembly; protein complex assembly, multichaperone pathway
Parent terms: is a protein-containing complex assembly
